Organism: Mus musculus
Source: Mouse Genome Informatics, Mammalian Phenotype annotations of single-gene genotypes

Genes whose perturbation gives this phenotype (4):
- Arhgap29 (Rho GTPase activating protein 29): Arhgap29<tm1Murr>/Arhgap29<+> PMID:28817352
- Cyp4f39 (cytochrome P450, family 4, subfamily f, polypeptide 39): Cyp4f39<em1Akih>/Cyp4f39<em1Akih> PMID:31356814
- Ripk4 (receptor-interacting serine-threonine kinase 4): Ripk4<tm1Pmh>/Ripk4<tm1Pmh> PMID:25430793
- Trp63 (transformation related protein 63): Trp63<tm1Sin>/Trp63<tm1Sin> PMID:25358290

Further genes annotated to more specific terms (4):
Tgfb3, Grhl3, Fgf10, Irf6

Phenotype: abnormal periderm morphology
any structural anomaly of the outermost layer of the bilaminar embryonic/fetal epidermis, the first non-basal layer formed at approximately E9.5; it is a temporary structure composed of simple squamous epithelium that serves as the first barrier to the embryo's physical environment, exists throughout the entire keratinocyte stratification process, and sheds off at approximately E17, when it is replaced by corneocytes; desquamated peridermal cells are a considerable component of the vernix caseosa, a white, cheesy, protective substance that covers the fetal skin
Identifier: MP:0013530
Synonyms: abnormal epitrichium morphology
Parent terms: is a abnormal surface ectoderm morphology
Child terms with annotated genes: abnormal periderm development (5)
